# chlorpromazine

Organism: Homo sapiens
Source: DrugCentral

Targets (68):
- SCN1A (sodium voltage-gated channel alpha subunit 1): pIC50 5.37; ion channel
- SCN2A (sodium voltage-gated channel alpha subunit 2): pIC50 5.37; ion channel
- TACR2 (tachykinin receptor 2): pKi 5.043; gpcr
- FYN (FYN proto-oncogene, Src family tyrosine kinase): pIC50 5.061; kinase
- CHRM1 (cholinergic receptor muscarinic 1): pKi 7.602; gpcr
- GRIN2A (glutamate ionotropic receptor NMDA type subunit 2A): pIC50 6.22; ion channel
- HTR1D (5-hydroxytryptamine receptor 1D): pKi 6.345; gpcr
- PRNP (prion protein (Kanno blood group)): pEC50 5.7; surface antigen
- ADRA1A (adrenoceptor alpha 1A): pKi 9.553; gpcr
- CALM1 (calmodulin 1): pKd 5.91; cytosolic other
- SMPD1 (sphingomyelin phosphodiesterase 1): pIC50 4.96; enzyme
- ADRA1D (adrenoceptor alpha 1D): pKi 8.708; gpcr
- GRIN2D (glutamate ionotropic receptor NMDA type subunit 2D): pIC50 6.22; ion channel
- SLC6A3 (solute carrier family 6 member 3): pKi 5.678; transporter
- CALM3 (calmodulin 3): pKd 5.91; cytosolic other
- GRIN1 (glutamate ionotropic receptor NMDA type subunit 1): pIC50 6.22; ion channel
- EGFR (epidermal growth factor receptor): pIC50 4.54; kinase
- GRIN3B (glutamate ionotropic receptor NMDA type subunit 3B): pIC50 6.22; ion channel
- SIGMAR1 (sigma receptor chaperone 1): pKi 6.724; membrane receptor
- HTR2C (5-hydroxytryptamine receptor 2C): pKi 7.4; gpcr
- OPRM1 (opioid receptor mu 1): pKi 5.233; gpcr
- ADRA2A (adrenoceptor alpha 2A): pKi 6.2; gpcr
- DRD1 (dopamine receptor D1): pKi 7.19; gpcr
- DRD3 (dopamine receptor D3): antagonist; pKi 8.54; gpcr
- HTR2A (5-hydroxytryptamine receptor 2A): antagonist; pKi 8.1; gpcr
- GFER (growth factor, augmenter of liver regeneration): pAC50 5.99; enzyme
- SCN3A (sodium voltage-gated channel alpha subunit 3): pIC50 5.37; ion channel
- ADRA2B (adrenoceptor alpha 2B): pKi 7.6; gpcr
- CALM2 (calmodulin 2): pKd 5.91; cytosolic other
- DRD4 (dopamine receptor D4): antagonist; pKi 7.69; gpcr
- OPRK1 (opioid receptor kappa 1): pKi 5.353; gpcr
- HTR1E (5-hydroxytryptamine receptor 1E): pKi 6.463; gpcr
- GRIN3A (glutamate ionotropic receptor NMDA type subunit 3A): pIC50 6.22; ion channel
- OPRD1 (opioid receptor delta 1): pKi 5.133; gpcr
- ABCB1 (ATP binding cassette subfamily B member 1): pKi 6.22; transporter
- RYR1 (ryanodine receptor 1): pIC50 3.569; ion channel
- HTR3A (5-hydroxytryptamine receptor 3A): pKi 6.01; ion channel
- HTR6 (5-hydroxytryptamine receptor 6): pKi 7.44; gpcr
- SLC6A2 (solute carrier family 6 member 2): pKi 7.721; transporter
- SLC6A4 (solute carrier family 6 member 4): pIC50 6.92; transporter
- GRIN2B (glutamate ionotropic receptor NMDA type subunit 2B): pIC50 6.22; ion channel
- CHRM3 (cholinergic receptor muscarinic 3): pKi 7.251; gpcr
- ADRA1B (adrenoceptor alpha 1B): pKi 9.092; gpcr
- SLC22A2 (solute carrier family 22 member 2): pIC50 4.854; transporter
- DRD5 (dopamine receptor D5): pKi 6.93; gpcr
- MC5R (melanocortin 5 receptor): pKi 5.146; gpcr
- ERBB2 (erb-b2 receptor tyrosine kinase 2): pIC50 4.713; kinase
- HRH4 (histamine receptor H4): pKi 6.87; gpcr
- MC3R (melanocortin 3 receptor): pKi 4.673; gpcr
- CHRM2 (cholinergic receptor muscarinic 2): pKi 6.746; gpcr
- AOX1 (aldehyde oxidase 1): pIC50 6.244; enzyme
- CYP2D6 (cytochrome P450 family 2 subfamily D member 6 (gene/pseudogene)): pKi 5.155; enzyme
- ADRA2C (adrenoceptor alpha 2C): pKi 7.1; gpcr
- KCNH2 (potassium voltage-gated channel subfamily H member 2): pIC50 5.83; ion channel
- MC4R (melanocortin 4 receptor): pKi 4.835; gpcr
- SLC22A1 (solute carrier family 22 member 1): pIC50 4.57; transporter
- HRH1 (histamine receptor H1): pKi 8.2; gpcr
- GRIN2C (glutamate ionotropic receptor NMDA type subunit 2C): pIC50 6.22; ion channel
- HRH2 (histamine receptor H2): pKi 6.759; gpcr
- KCNK2 (potassium two pore domain channel subfamily K member 2): pIC50 5.57; ion channel
- HTR7 (5-hydroxytryptamine receptor 7): pKi 7.41; gpcr
- HTR5A (5-hydroxytryptamine receptor 5A): pKi 6.928; gpcr
- CHRM5 (cholinergic receptor muscarinic 5): pKi 7.377; gpcr
- HTR1B (5-hydroxytryptamine receptor 1B): pKi 5.827; gpcr
- HTR1A (5-hydroxytryptamine receptor 1A): pKi 6.17; gpcr
- CHRM4 (cholinergic receptor muscarinic 4): pKi 7.398; gpcr
- DRD2 (dopamine receptor D2): antagonist; mechanism of action; pKi 8.15; gpcr
- HTR2B (5-hydroxytryptamine receptor 2B): pKi 7.28; gpcr
